Organism: Saccharomyces cerevisiae S288C
Source: Saccharomyces Genome Database phenotype annotations

Genes whose perturbation gives this phenotype (3):
- PSO2 (DNA cross-link repair protein PSO2): unspecified, classical genetics PMID:7035927
- REV3 (DNA-directed DNA polymerase): unspecified, classical genetics PMID:7035927
- RNR4 (ribonucleotide-diphosphate reductase subunit RNR4): unspecified, classical genetics PMID:7035927

Phenotype: mutation frequency: decreased (mechlorethamine)
Parent terms: is a mutation frequency: decreased
